microRNA set: GO0015893 drug transport
Species: Mus musculus
Database: miEAA, miRWalk GO mature

microRNAs (6):
mmu-miR-24-3p, mmu-miR-301b-3p, mmu-miR-30a-5p, mmu-miR-340-5p, mmu-miR-362-5p, mmu-miR-665-3p
